GO term: regulation of ERBB signaling pathway
Species: Xenopus tropicalis
Database: Gene Ontology annotations
Description: Any process that modulates the frequency, rate or extent of ERBB signaling pathway.
Identifier: GO:1901184
Synonyms: regulation of EGF receptor family signaling pathway; regulation of ErbB signaling; regulation of ERBB signalling pathway
Parent terms: is a regulation of signal transduction
Regulates: regulates ERBB signaling pathway
Child terms with annotated genes: regulation of epidermal growth factor receptor signaling pathway (21); negative regulation of ERBB signaling pathway (11); positive regulation of ERBB signaling pathway (7)
Aspect: biological process
Evidence codes: IBA biological aspect of ancestor

Genes annotated directly (1):
- sh3tc2 (SH3 domain and tetratricopeptide repeats 2): involved in, IBA

Further genes annotated to more specific terms (22):
pde6g, zgpat, spry3, rhbdf1, afap1l2, rhbdf2, zfyve28a, spry1, pde6h, errfi1, hip1r, hip1, mvb12a, tnk2, LOC100493455, ptpn12, spry2, acp4, shkbp1, cblc, spry4, LOC100498474
